MAPK-activated protein kinase 5 (MAPKAPK5)
Therapeutic Target Database, discontinued target

Gene: MAPKAPK5
Synonyms: p38regulated/activated protein kinase; p38-regulated/activated protein kinase; PRAK; MK5; MK-5; MAPKactivated protein kinase 5; MAPKAPK-5; MAPKAP-K5; MAPKAP kinase 5; MAP kinaseactivated protein kinase 5; MAP kinase-activated protein kinase 5
Class: Kinase
EC number: EC 2.7.11.1
Function: Phosphorylates FOXO3, ERK3/MAPK6, ERK4/MAPK4, HSP27/HSPB1, p53/TP53 and RHEB. Acts as a tumor suppressor by mediating Ras-induced senescence and phosphorylating p53/TP53. Involved in post-transcriptional regulation of MYC by mediating phosphorylation of FOXO3: phosphorylation of FOXO3 leads to promote nuclear localization of FOXO3, enabling expression of miR-34b and miR-34c, 2 post-transcriptional regulators of MYC that bind to the 3'UTR of MYC transcript and prevent MYC translation. Acts as a negative regulator of mTORC1 signaling by mediating phosphorylation and inhibition of RHEB. Part of the atypical MAPK signaling via its interaction with ERK3/MAPK6 or ERK4/MAPK4: the precise role of the complex formed with ERK3/MAPK6 or ERK4/MAPK4 is still unclear, but the complex follows a complex set of phosphorylation events: upon interaction with atypical MAPK (ERK3/MAPK6 or ERK4/MAPK4), ERK3/MAPK6 (or ERK4/MAPK4) is phosphorylated and then mediates phosphorylation and activation of MAPKAPK5, which in turn phosphorylates ERK3/MAPK6 (or ERK4/MAPK4). Mediates phosphorylation of HSP27/HSPB1 in response to PKA/PRKACA stimulation, inducing F-actin rearrangement. Tumor suppressor serine/threonine-protein kinase involved in mTORC1 signaling and post-transcriptional regulation.

Drugs by highest clinical status
Discontinued in Phase 2: GLPG-0259 (inhibitor)
Investigative: PMID17480064C16 (inhibitor)
